cord blood stem cell
Homo sapiens, Harmonizome dataset TISSUES Text-mining Tissue Protein Expression Evidence Scores

Blood from the placenta and umbilical cord that are left over after birth is one source of adult stem cells. (BRENDA Tissue and Enzyme Source Ontology, BTO_0002667)

Set type: tissue
Association: protein-tissue associations from automated text-mining of biomedical literature
Measurement: association by text-mining

Genes (56):
CD34 FLT3 MS4A3 IL3 IDS THPO CD38 HLA-DQB3 CD19 CD33 PROM1 HLA-A UNC13D KITLG NANOG UROS HSD17B11 DYNLT1 CD4 CSF2 TBR1 FCER1A RAG1 HOXB4 SOX2
NES HLA-DRB4 HLA-DRB5 EN2 CDKN2B RAG2 UBC HLA-C RPS27A SPP1 IL2RG CCR5 GP1BA GPANK1 UBB EN1 EEF1A1P6 CEACAM8 NAAA TWIST1 HES5 IRF4 MIXL1 ARHGEF1 AURKB
CCL7 CCL8 AHR NCAM1 NR1I3 RHCE
